NONHSAG037274
Homo sapiens, miEAA, NPInter mature

microRNAs (2):
- hsa-miR-532-3p
- hsa-miR-874-3p
